gastric cardia carcinoma
Danio rerio, Alliance of Genome Resources disease annotations

Identifier: DOID:6270
Synonyms: carcinoma of cardia of stomach
Parent terms: is a cardia cancer; is a stomach carcinoma
Child terms with annotated genes: gastric cardia adenocarcinoma (1)
Evidence codes: IEA electronic annotation

Associated genes (1):
- xrcc1 (X-ray repair complementing 1): implicated via orthology, IEA based on XRCC1 (Hsa)
